Organism: Homo sapiens
Source: Harmonizome dataset Pathway Commons Protein-Protein Interactions
Set type: interacting protein
Association: protein-protein associations from low-throughput or high-throughput protein-protein interaction data
Measurement: association by data aggregation

Genes (50):
ATL3, BCAP31, CKAP4, COX4I1, COX5A, COX6B1, EMC1, ERLEC1, FBXO6, FLOT1, GLG1, HACD3, KIAA2013, LMAN1, LMAN2, MMGT1, NDUFB10, NGLY1, PDIA3, PGRMC1, PHB1, PHB2, PIP4K2A, PLSCR1, PRDX4,
PRKCSH, RABGAP1, RER1, RHOC, SEC62, SEL1L, SPAG5, SPCS2, SPCS3, STOML2, SURF4, TIMM13, TIMM8A, TIMM8B, TMEM38B, TOMM40, TXNDC5, UBC, UGGT1, VAPA, VCP, VDAC1, VDAC2, VDAC3, VTI1A

Gene set: ENDOD1
endonuclease domain containing 1.  (NCBI Entrez Gene Database, 23052)
Link: http://www.ncbi.nlm.nih.gov/gene/23052
